Organism: Mus musculus
Source: Mouse Genome Informatics, Mammalian Phenotype annotations of single-gene genotypes

Genes whose perturbation gives this phenotype (14):
- Nupr1 (nuclear protein transcription regulator 1): Nupr1<tm1Jlio>/Nupr1<tm1Jlio> PMID:18495683
- Pitx2 (paired-like homeodomain transcription factor 2): Pitx2<tm1Sac>/Pitx2<tm1Sac> PMID:11807026
- Sox2 (SRY (sex determining region Y)-box 2): Sox2<tm1Rlb>/Sox2<+> PMID:16932809
- Prl (prolactin): Prl<tm1Hmn>/Prl<tm1Hmn> PMID:9724019
- Lhx3 (LIM homeobox protein 3): Lhx3<tm1Lmgd>/Lhx3<tm1Lmgd> PMID:8638120; Lhx3<tm1.1Sjr>/Lhx3<tm1.1Sjr> PMID:21149718
- Egr1 (early growth response 1): Egr1<tm1Jmi>/Egr1<tm1Jmi> PMID:8703054
- Gnrhr (gonadotropin releasing hormone receptor): Gnrhr<hh>/Gnrhr<hh> PMID:15625238; Gnrhr<tm2.1(GNRHR)Djb>/Gnrhr<tm2.1(GNRHR)Djb> PMID:34939930
- Gabrb1 (gamma-aminobutyric acid type A receptor subunit beta 1): Gabrb1<m1Qnma>/Gabrb1<+> PMID:24281383
- Guf1 (GUF1 homolog, GTPase): Guf1<tm1.1Nju>/Guf1<tm1.1Nju> PMID:27065197
- Npffr1 (neuropeptide FF receptor 1): Npffr1<tm1Lex>/Npffr1<tm1Lex> PMID:24823392
- Insm1 (insulinoma-associated 1): Insm1<tm1Cbm>/Insm1<tm2.1Cbm> PMID:24227653; Insm1<tm1Cbm>/Insm1<tm1Cbm> PMID:24227653
- Gnrh1 (gonadotropin releasing hormone 1): Gnrh1<hpg>/Gnrh1<hpg> PMID:198666
- Prop1 (paired like homeodomain factor 1): Prop1<df>/Prop1<df> PMID:590190
- Kiss1r (KISS1 receptor): Kiss1r<tm1Rla>/Kiss1r<tm1Rla> PMID:17595229

Further genes annotated to more specific terms (19):
Cga, Chd7, Clock, Crtc1, Foxn1, Ghr, Irs2, Kiss1, Lats1, Lhcgr, Mirc33, Npepps, Nr1h3, Otx2, Pgr, Sirt1, Sod1, Tacr2, Tnfaip3

Phenotype: decreased luteinizing hormone level
lower than normal concentration of LH
Identifier: MP:0005132
Synonyms: decreased luteinising hormone level; reduced luteinising hormone level; reduced luteinizing hormone level
Parent terms: is a abnormal luteinizing hormone level; is a decreased pituitary hormone level
Child terms with annotated genes: decreased circulating luteinizing hormone level (22)
